# TG(15:0/22:2(13Z,16Z)/22:6(4Z,7Z,10Z,13Z,16Z,19Z))

Organism: Homo sapiens
Source: Harmonizome dataset HMDB Metabolites of Enzymes
Set type: metabolite
Association: protein-metabolite associations by manual literature curation
Measurement: association by literature curation

Genes (34):
APOA1, APOA4, APOA5, APOB, APOC3, APOE, CD36, CEL, CES1, CETP, CPT1A, CPT1B, CPT2, DGAT1, DGAT2, LIPA, LIPC, LIPE, LIPF, LIPG, LPL, MGLL, MOGAT1, MOGAT2, MOGAT3,
MTTP, P4HB, PLB1, PNLIP, PNLIPRP1, PNLIPRP2, PNPLA3, PNPLA4, SLC27A1

Link: http://www.hmdb.ca/metabolites/HMDB43567
